# malate metabolic process

Organism: Xenopus tropicalis
Source: Gene Ontology annotations
Aspect: biological process
Evidence codes: IBA biological aspect of ancestor; IEA electronic annotation

The chemical reactions and pathways involving malate, the anion of hydroxybutanedioic acid, a chiral hydroxydicarboxylic acid. The (+) enantiomer is an important intermediate in metabolism as a component of both the TCA cycle and the glyoxylate cycle.

Genes annotated directly (5):
- d2hgdh (D-2-hydroxyglutarate dehydrogenase): acts upstream of or within, IEA
- fh (fumarate hydratase): involved in, IBA
- mdh1 (malate dehydrogenase 1): acts upstream of or within, IEA | involved in, IBA
- mdh1b (malate dehydrogenase 1B): acts upstream of or within, IEA | involved in, IBA
- mdh2 (malate dehydrogenase 2): acts upstream of or within, IEA

Identifier: GO:0006108
Synonyms: malate metabolism
Parent terms: is a dicarboxylic acid metabolic process
